Myotis annectans: curated Gene Ontology annotations
Source: UniProt-GOA
Evidence codes: ISS sequence or structural similarity

mitochondrial inner membrane (cellular component, GO:0005743)
- MT-CYB (Cytochrome b): located in, ISS
